# Pain

Organism: Homo sapiens
Source: DisGeNET, curated associations
Class: Sign or Symptom

Associated genes (49):
- CNR1 (cannabinoid receptor 1): score 0.60; CTD; 1 papers
- COMT (catechol-O-methyltransferase): score 0.60; CTD; 1 papers
- TAC1 (tachykinin precursor 1): score 0.60; CTD; 3 papers
- BDKRB1 (bradykinin receptor B1): score 0.50; CTD; 1 papers
- OXT (oxytocin/neurophysin I prepropeptide): score 0.50; CTD; 2 papers
- TRPA1 (transient receptor potential cation channel subfamily A member 1): score 0.50; CTD; 1 papers
- EDN1 (endothelin 1): score 0.40; CTD; 2 papers
- GCH1 (GTP cyclohydrolase 1): score 0.40; CTD; 1 papers
- HCRT (hypocretin neuropeptide precursor): score 0.40; CTD; 1 papers
- KNG1 (kininogen 1): score 0.40; CTD; 7 papers
- OPRK1 (opioid receptor kappa 1): score 0.40; CTD; 1 papers
- PNOC (prepronociceptin): score 0.40; CTD; 1 papers
- POMC (proopiomelanocortin): score 0.40; CTD; 3 papers
- TNF (tumor necrosis factor): score 0.40; CTD; 2 papers
- TRPV1 (transient receptor potential cation channel subfamily V member 1): score 0.40; CTD; 4 papers
- IL1RN (interleukin 1 receptor antagonist): score 0.39; CTD; 1 papers
- CRH (corticotropin releasing hormone): score 0.38; CTD; 1 papers
- CSF3 (colony stimulating factor 3): score 0.38; CTD; 3 papers
- PENK (proenkephalin): score 0.38; CTD; 1 papers
- DRD2 (dopamine receptor D2): score 0.36; CTD; 1 papers
- VIP (vasoactive intestinal peptide): score 0.36; CTD; 1 papers
- AVP (arginine vasopressin): score 0.35; CTD; 2 papers
- HTR1A (5-hydroxytryptamine receptor 1A): score 0.35; CTD; 1 papers
- ALB (albumin): score 0.34; CTD; 1 papers
- AQP1 (aquaporin 1 (Colton blood group)): score 0.34; CTD; 1 papers
- IL2 (interleukin 2): score 0.34; CTD; 1 papers
- PDYN (prodynorphin): score 0.34; CTD; 2 papers
- CSF2 (colony stimulating factor 2): score 0.33; CTD; 1 papers
- NRG1 (neuregulin 1): score 0.33; CTD; 1 papers
- HGF (hepatocyte growth factor): score 0.32; CTD; 1 papers
- HTR7 (5-hydroxytryptamine receptor 7): score 0.32; CTD; 1 papers
- HTR3B (5-hydroxytryptamine receptor 3B): score 0.32; CTD; 1 papers
- ADM (adrenomedullin): score 0.31; CTD; 1 papers
- AKT1 (AKT serine/threonine kinase 1): score 0.31; CTD; 1 papers
- CACNA2D1 (calcium voltage-gated channel auxiliary subunit alpha2delta 1): score 0.31; CTD; 1 papers
- GRIN1 (glutamate ionotropic receptor NMDA type subunit 1): score 0.31; CTD; 1 papers
- NPPB (natriuretic peptide B): score 0.31; CTD; 1 papers
- NTSR1 (neurotensin receptor 1): score 0.31; CTD; 1 papers
- TRH (thyrotropin releasing hormone): score 0.31; CTD; 1 papers
- DISC1 (DISC1 scaffold protein): score 0.31; CTD; 1 papers
- BDKRB2 (bradykinin receptor B2): score 0.30; CTD; 1 papers
- HOXD1 (homeobox D1): score 0.30; CTD; 1 papers
- HRH1 (histamine receptor H1): score 0.30; CTD; 2 papers
- IFNA2 (interferon alpha 2): score 0.30; CTD; 1 papers
- NPPA (natriuretic peptide A): score 0.30; CTD; 1 papers
- NPR1 (natriuretic peptide receptor 1): score 0.30; CTD; 1 papers
- SLC9A1 (solute carrier family 9 member A1): score 0.30; CTD; 1 papers
- PROKR1 (prokineticin receptor 1): score 0.30; CTD; 1 papers
- PLCB1 (phospholipase C beta 1): score 0.30; CTD; 1 papers

UMLS: C0030193
